Relations of Homo sapiens GPR158 in MSigDB transcription factor motif sets, through Pathway Commons

GPR158 has its expression controlled by JUN; MEF2A; MYOD1; NF1; PITX2; RREB1; SRF; TCF3; VDR; VSX1; ZEB1.